Lsm2-8 complex
Rattus norvegicus, Gene Ontology annotations

A heteroheptameric, nuclear protein complex composed of Lsm2, Lsm3, Lsm4, Lsm5, Lsm6, Lsm7, and Lsm8, or orthologs thereof, that selectively binds to snRNAs, in particular U6 or U6atac snRNAs, and also to unspliced transcripts localized within the nucleus.

Identifier: GO:0120115
Parent terms: is a Sm-like protein family complex
Aspect: cellular component
Evidence codes: IBA biological aspect of ancestor; IEA electronic annotation; ISO sequence orthology

Genes annotated directly (5):
- Lsm8 (LSM8 homolog, U6 small nuclear RNA associated): part of, ISO
- Lsm6l1 (LSM6 homolog, U6 small nuclear RNA and mRNA degradation associated like 1): part of, IEA
- Lsm5l1 (LSM5 homolog, U6 small nuclear RNA and mRNA degradation associated like 1): part of, IBA
- Lsm6 (LSM6 homolog, U6 small nuclear RNA and mRNA degradation associated): part of, IEA
- Lsm5 (LSM5 homolog, U6 small nuclear RNA and mRNA degradation associated): part of, ISO

Genes annotated directly: part of, IEA; ISO (4):
- Lsm2 (LSM2 homolog, U6 small nuclear RNA and mRNA degradation associated)
- Lsm3 (LSM3 homolog, U6 small nuclear RNA and mRNA degradation associated)
- Lsm4 (LSM4 homolog, U6 small nuclear RNA and mRNA degradation associated)
- Lsm7 (LSM7 homolog, U6 small nuclear RNA and mRNA degradation associated)
